FOXC1 (forkhead box C1)
Homo sapiens, ChEA3 tissue library, innate immunity

Content: genes co-expressed with the factor in samples of this tissue

Co-expressed genes (300):
IL12A, KRT18P22, IFNA14, IFNA13, IFNB1, IFNA21, IFIT2, IFNWP19, IFNA4, IFNA5, IFNW1, IFNA2, SH2D4A, RNF115, IFNA17, IFNA1, IFNA16, IFNA7, GLYATL1B, HMGB1P17, NEXN, DUX4L9, IFNE, IFNA8, SEC24A,
IGLJCOR18, IFNA10, USP18, PMCH, BMP4, POU3F1, OR4D10, IFNL1, TMEM267, NR5A2, BCL2L13, NT5C3A, OR5A1, TENT4A, ERICH3, RP11-44N12.4, IFNA6, HERC5, C21orf91, RAB21, TSPAN13, PGBD4P5, IGFBP4, SHISA3, RRAGC,
GLYATL1P4, SCAND3P1, DNAJB4, OR4D6, IFIT3, PI4K2B, TRANK1, SPAG6, AC006987.6, RAMP2, EXT1, CTAGE6, UBE2A, LGR5, MX1, SSTR3, OTUD4P1, GALNT3, RP11-385J1.3, PZP2P, RPL36P19, S100A14, MS4A12, BHLHA15, IKZF2,
IFNA22P, LATS2, CCDC117, JADE3, HYCC1, PUS10, IL18RAP, TCAF2P1, WARS1P1, RUBCN, OAS2, PPP2R2A, CDR2, IFNWP18, RP11-47A17.2, CD38, SVEP1, FOXA1, FST, PROSER2, RNF144B, MBOAT4, NMI, BET1, TRIM22,
IFIT5, IFNWP9, DNAJA1, TOP1, HESX1, RPS6KC1, RBBP6, CMPK2, GREM1, KDM4D, HAO1, WNT10A, CERS6, HERC6, ZKSCAN8P2, EXOSC9, FYTTD1, SERPINB9, PMAIP1, IRS4, TLR7, PAIP1, OLFM5P, NPIPB7, TLK2,
ANKRD26P1, TPRX2, HOXC13, PTGER3, RPL23AP80, GPBP1, KLHL15, MYH2, IL31, SSXP10, PDE7A, SOST, NEU4, LRRN4CL, FAM162B, UCP1, DKK1, SNX16, DENND4A, GSX2, IFIH1, ARHGAP23, MYH1, PSPC1, COX11P1,
PCDH19, CEP85L, KRT8P11, CEP162, UBE2F-SCLY, XRN1, SNIP1, EIF2AK2, KRT18P17, MIER3, WASHC2A, CGAS, RP1-302G2.5, PNOC, IFNL3, EPSTI1, SAMD9L, AFF4, TRIM64, SHOC2, SLC38A5, ARHGAP11B, RPSAP44, SPART, LZTFL1,
CDC73, MEX3C, TNFRSF10D, SNAPC1, FOXF2, DDR2, WASHC2C, NXT2, ARL5B, CYP2U1, FGF2, TNFSF10, DTX3L, SYNPO, IFNA11P, ENDOD1, STAG1, TEKT1, HDX, NCOA7, TUFT1, B3GNT2, MASTL, DHX58, AIDA,
HSFY3P, LIN52, PCF11, RP11-358N4.6, POU1F1, OIT3, SERPINB13, FBN2, CYP39A1, FNDC7, ANO7L1, GHC-602D8.2, FOXD1, DBF4, MYO1A, FAM222A, PPP4R2, MIA, MAGEA6, CCR7, OAS3, ISLR, FGF5, C4orf46, IL13RA2,
MRPS31P2, IFNWP4, MGARP, NAALAD2, NFKB1, TMEM131, IFNWP5, TRIM5, SPATS2L, MX2, SLC25A52, GET4, TRIM75, NLRP10, CTD-2033D24.2, GTPBP1, PROB1, PAX9, IFI44L, AMOTL2, PCSK9, CCKAR, DPT, LHX8, HSPB6,
ASPN, CCSER2, TWIST2, AC010731.4, TUBAL3, PSG1, PNPT1, BTG3, DDX60, CCL11, PRRX1, CRHBP, CREBRF, CNTNAP1, HAO2, PAMR1, RP11-11A9.1, BAAT, TRIM64EP, CPXM2, ABI3BP, PLSCR1, XG, HLA-DPA3, NPY1R,
OAS1, AKT2, PSG9, ALX1, PRKG1, PCOLCE, WNT11, CNP, GABPB1, NCOA1, VN1R13P, IFNL2, DCN, INTS12, SH2D5, UBQLNL, USP30, NTN4, NRAS, LCE2A, FMOD, MED13, RP11-529A4.7, DSC1, SRD5A2
